Organism: Mus musculus
Source: miEAA, miRTarBase mature

microRNAs (11):
mmu-miR-9-5p, mmu-miR-421-3p, mmu-miR-343, mmu-miR-149-5p, mmu-miR-505-3p, mmu-miR-330-5p, mmu-miR-3473c, mmu-miR-326-3p, mmu-miR-3085-3p, mmu-miR-3064-5p, mmu-miR-760-3p

microRNA set: Fbxl16
